Compound: PD075900
Species: Homo sapiens
Database: Probes & Drugs

Targets (6):
- ADRA2A (adrenoceptor alpha 2A): biochemical pActivity 5.76
- ADRA1A (adrenoceptor alpha 1A): biochemical pActivity 9.43
- ADRA1B (adrenoceptor alpha 1B): biochemical pActivity 9.43
- ADRA2B (adrenoceptor alpha 2B): biochemical pActivity 5.76
- ADRA2C (adrenoceptor alpha 2C): biochemical pActivity 5.76
- ADRA1D (adrenoceptor alpha 1D): biochemical pActivity 9.43
